PAX7 (Homo sapiens): relations recorded in curated interaction databases

PAX7 interacts with AIRIM (IntAct/BioGRID) [PMID 32296183]; AKR1B1 (IntAct) [PMID 17353931]; ARID1A (IntAct/BioGRID) [PMID 35140242]; ARID1B (IntAct/BioGRID) [PMID 35140242]; ARID3A (IntAct/BioGRID) [PMID 35140242]; ARID4B (IntAct/BioGRID) [PMID 35140242]; ARNT (IntAct/BioGRID) [PMID 35140242]; ASH2L (BioGRID) [PMID 18066051]; ATXN1 (IntAct/BioGRID) [PMID 35140242]; ATXN1L (IntAct/BioGRID) [PMID 35140242]; BCL7A (IntAct/BioGRID) [PMID 35140242]; BCL7C (IntAct/BioGRID) [PMID 35140242]; BCL9 (IntAct/BioGRID) [PMID 35140242]; BCOR (IntAct/BioGRID) [PMID 35140242]; BRMS1L (IntAct/BioGRID) [PMID 35140242]; CHD6 (IntAct/BioGRID) [PMID 35140242]; CHD7 (IntAct/BioGRID) [PMID 35140242]; CIB1 (IntAct/BioGRID) [PMID 32296183]; CIC (IntAct/BioGRID) [PMID 35140242]; CREBBP (IntAct/BioGRID) [PMID 35140242]; CRK (IntAct) [PMID 17474147]; CSNK2A1 (BioGRID) [PMID 27144531]; CT55 (IntAct/BioGRID) [PMID 32296183]; CTTN (IntAct/BioGRID) [PMID 35140242]; DACH1 (IntAct/BioGRID) [PMID 35140242].
PAX7 interacts with DCAF7 (IntAct/BioGRID) [PMID 35140242]; DNTTIP1 (IntAct/BioGRID) [PMID 35140242]; DPF1 (IntAct/BioGRID) [PMID 35140242]; DPF2 (IntAct/BioGRID) [PMID 35140242]; EP300 (IntAct/BioGRID) [PMID 35140242]; FBRS (IntAct/BioGRID) [PMID 35140242]; FBRSL1 (IntAct/BioGRID) [PMID 35140242]; FHL1 (IntAct/BioGRID) [PMID 23414517]; FLI1 (IntAct/BioGRID) [PMID 35140242]; FOXC1 (IntAct/BioGRID) [PMID 35140242]; FOXP1 (IntAct/BioGRID) [PMID 35140242]; FOXP4 (IntAct/BioGRID) [PMID 35140242]; FYN (IntAct) [PMID 17474147]; GPS2 (IntAct/BioGRID) [PMID 35140242]; GSE1 (IntAct/BioGRID) [PMID 35140242]; HIVEP1 (IntAct/BioGRID) [PMID 35140242]; HMG20A (IntAct/BioGRID) [PMID 35140242]; HMG20B (IntAct/BioGRID) [PMID 35140242]; HNF1B (BioGRID) [PMID 35140242]; HOMER3 (IntAct/BioGRID) [PMID 32296183]; IKZF3 (IntAct/BioGRID) [PMID 35140242]; KDM2B (IntAct/BioGRID) [PMID 35140242]; KDM6A (IntAct/BioGRID) [PMID 35140242]; KMT2C (IntAct/BioGRID) [PMID 35140242]; KMT2D (IntAct/BioGRID) [PMID 35140242].
PAX7 interacts with KRTAP19-7 (IntAct/BioGRID) [PMID 32296183]; LDB1 (IntAct/BioGRID) [PMID 35140242]; MAGOHB (IntAct/BioGRID) [PMID 32296183]; MAML1 (IntAct/BioGRID) [PMID 35140242]; MEF2D (IntAct/BioGRID) [PMID 35140242]; MIDEAS (IntAct/BioGRID) [PMID 35140242]; MNX1 (IntAct/BioGRID) [PMID 35140242]; MORC4 (IntAct/BioGRID) [PMID 35140242]; MYH14 (IntAct/BioGRID) [PMID 35140242]; MYO6 (IntAct/BioGRID) [PMID 35140242]; MYOD1 (BioGRID) [PMID 25025573]; NCK1 (IntAct) [PMID 17474147]; NCOA3 (IntAct/BioGRID) [PMID 35140242]; NCOR1 (IntAct/BioGRID) [PMID 35140242]; NCOR2 (IntAct/BioGRID) [PMID 35140242]; NEDD4 (BioGRID) [PMID 26304770]; NFIA (IntAct/BioGRID) [PMID 35140242]; NFIB (IntAct/BioGRID) [PMID 35140242]; NFIC (IntAct/BioGRID) [PMID 35140242]; NFIX (BioGRID) [PMID 35140242]; NR2C1 (IntAct/BioGRID) [PMID 35140242]; NR2C2 (IntAct/BioGRID) [PMID 35140242]; PAX5 (BioGRID) [PMID 35140242]; PAXIP1 (IntAct/BioGRID) [PMID 35140242]; PCGF1 (IntAct/BioGRID) [PMID 35140242].
PAX7 interacts with PCGF5 (IntAct/BioGRID) [PMID 35140242]; POU2F1 (IntAct/BioGRID) [PMID 35140242]; PRR12 (IntAct/BioGRID) [PMID 35140242]; PYGO2 (IntAct/BioGRID) [PMID 35140242]; RCOR1 (IntAct/BioGRID) [PMID 35140242]; RCOR3 (IntAct/BioGRID) [PMID 35140242]; RNF2 (IntAct/BioGRID) [PMID 35140242]; RREB1 (IntAct/BioGRID) [PMID 35140242]; RYBP (IntAct/BioGRID) [PMID 35140242]; SAP130 (IntAct/BioGRID) [PMID 35140242]; SATB1 (IntAct/BioGRID) [PMID 35140242]; SATB2 (IntAct/BioGRID) [PMID 35140242]; SINHCAF (IntAct/BioGRID) [PMID 35140242]; SIX4 (IntAct/BioGRID) [PMID 35140242]; SLK (IntAct/BioGRID) [PMID 35140242]; SMARCA2 (IntAct/BioGRID) [PMID 35140242]; SMARCD1 (IntAct/BioGRID) [PMID 35140242]; SMARCD2 (IntAct/BioGRID) [PMID 35140242]; SMARCD3 (IntAct/BioGRID) [PMID 35140242]; SRC (IntAct) [PMID 17474147]; SS18 (IntAct/BioGRID) [PMID 35140242]; SS18L1 (IntAct/BioGRID) [PMID 35140242]; SSBP1 (IntAct/BioGRID) [PMID 35140242]; SSBP3 (IntAct/BioGRID) [PMID 35140242]; SSBP4 (IntAct/BioGRID) [PMID 35140242].
PAX7 interacts with SSX2 (BioGRID) [PMID 35140242]; SSX2B (BioGRID) [PMID 35140242]; SUDS3 (IntAct/BioGRID) [PMID 35140242]; TBL1X (IntAct/BioGRID) [PMID 35140242]; TCAP (IntAct/BioGRID) [PMID 23414517]; TCF7L2 (IntAct/BioGRID) [PMID 35140242]; TIMM13 (IntAct/BioGRID) [PMID 35140242]; TLE1 (IntAct/BioGRID) [PMID 35140242]; TLE3 (IntAct/BioGRID) [PMID 35140242]; TLE4 (IntAct/BioGRID) [PMID 35140242]; TLE5 (IntAct/BioGRID) [PMID 35140242]; TRIM27 (BioGRID) [PMID 25025573]; TRPS1 (IntAct/BioGRID) [PMID 35140242]; TSHZ3 (IntAct/BioGRID) [PMID 35140242]; WDR5 (BioGRID) [PMID 18066051]; YAF2 (IntAct/BioGRID) [PMID 35140242]; ZEB1 (IntAct/BioGRID) [PMID 35140242]; ZFHX3 (IntAct/BioGRID) [PMID 35140242]; ZFHX4 (IntAct/BioGRID) [PMID 35140242]; ZKSCAN4 (IntAct/BioGRID) [PMID 35140242]; ZNF217 (IntAct/BioGRID) [PMID 35140242]; ZNF24 (IntAct/BioGRID) [PMID 35140242]; ZNF281 (IntAct/BioGRID) [PMID 35140242]; ZNF503 (IntAct/BioGRID) [PMID 35140242]; ZNF608 (IntAct/BioGRID) [PMID 35140242].
PAX7 interacts with ZNF609 (IntAct/BioGRID) [PMID 35140242]; ZNF644 (IntAct/BioGRID) [PMID 35140242]; ZNF703 (IntAct/BioGRID) [PMID 35140242]; ZNF746 (IntAct/BioGRID) [PMID 35140242]; ZSCAN21 (IntAct/BioGRID) [PMID 35140242].